Blood-basophil
Homo sapiens, Harmonizome dataset Tabula Sapiens Gene-Cell Associations

basophil from blood associated with CL_0000767 (Tabula Sapiens)

Set type: cell type
Association: gene-cell type associations by differential expression of gene across cell types
Measurement: gene expression by RNA-seq

Genes (100):
PRSS57 DPPA4 CRYGD MED12L ITGA2B NT5M TTN PRPS2 ENO3 TPM1 HACD1 NREP TFR2 NEFH CDK6 CYTL1 KHK IGLL1 LAPTM4B CSTB C1QTNF4 RAB11FIP3 MYL4 GATM GSTM3
ERP27 TXNDC5 PKIA SLC25A4 PRKG2 CRYZ MLLT11 AK4 PFKP OBSCN SMIM24 DOK4 AKR1B1 MACROD2 EMC10 NAV1 KCNH2 NPW CMBL SOX12 LPCAT1 ST8SIA6 FADS2 ISYNA1 CRYL1
GCHFR SPINK2 PPP1R12B HOPX FDX1 SERPINE2 SLC12A5 EMID1 TMOD1 SERPINE1 MDH1 ALDH4A1 CCDC28B TSPAN2 ECHDC3 SC5D KLF1 SLC27A2 DNAJC6 RAMP1 NEURL2 MYCN KCNQ5 GATA1 NAT14
NEXN DENND5B CD38 TRH TET1 MYH11 TRIM58 SV2A TRIM24 PDLIM5 CRYM BDH2 SHMT1 NAP1L3 KBTBD11 QPRT TMEM79 MYB TESC DNAJC12 DECR2 FTL FASN CHEK1 PF4
